# phosphatidylinositol 3-kinase complex

Organism: Dictyostelium discoideum
Source: Gene Ontology annotations
Aspect: cellular component
Evidence codes: IBA biological aspect of ancestor

A protein complex capable of phosphatidylinositol 3-kinase activity and containing subunits of any phosphatidylinositol 3-kinase (PI3K) enzyme. These complexes are divided in three classes (called I, II and III) that differ for their presence across taxonomic groups and for the type of their constituents. Catalytic subunits of phosphatidylinositol 3-kinase enzymes are present in all 3 classes; regulatory subunits of phosphatidylinositol 3-kinase enzymes are present in classes I and III; adaptor proteins have been observed in class II complexes and may be present in other classes too.

Genes annotated directly (1):
- DDB_G0292252 (hypothetical protein): part of, IBA

Further genes annotated to more specific terms (7):
DDB_G0283825, atg6A, vps15, atg6B, DDB_G0288175, DDB_G0280813, pikE

Identifier: GO:0005942
Synonyms: 1-phosphatidylinositol 3-kinase complex; phosphoinositide 3-kinase complex; PI3K complex
Parent terms: is a transferase complex, transferring phosphorus-containing groups; is a membrane protein complex; part of extrinsic component of membrane
Child terms with annotated genes: phosphatidylinositol 3-kinase complex, class III (7); phosphatidylinositol 3-kinase complex, class I (1)
